# regulation of chromatin organization

Organism: Caenorhabditis elegans
Source: Gene Ontology annotations
Aspect: biological process
Evidence codes: IBA biological aspect of ancestor

Any process that modulates the frequency, rate or extent of chromatin organization.

Genes annotated directly (2):
- hmg-3 (FACT complex subunit ssrp1-B): involved in, IBA
- hmg-4 (FACT complex subunit SSRP1-A): involved in, IBA

Further genes annotated to more specific terms (7):
athp-2 crn-4 dao-5 eri-1 lex-1 M02B7.2 R02D3.8

Identifier: GO:1902275
Synonyms: regulation of chromatin organisation; regulation of establishment or maintenance of chromatin architecture
Parent terms: is a regulation of cellular component organization
Regulates: regulates chromatin organization
Child terms with annotated genes: regulation of heterochromatin organization (7); negative regulation of chromatin organization (4)
